Organism: Homo sapiens
Source: Enrichr library DisGeNET
Set type: genes associated with a disease
Resource: https://www.disgenet.org

Genes (118):
- ANGPTL4 (angiopoietin like 4)
- AR (androgen receptor)
- ATP1B1 (ATPase Na+/K+ transporting subunit beta 1)
- ATP2B2 (ATPase plasma membrane Ca2+ transporting 2)
- BAP1 (BRCA1 associated deubiquitinase 1)
- BRK1 (BRICK1 subunit of SCAR/WAVE actin nucleating complex)
- CA9 (carbonic anhydrase 9)
- CALCA (calcitonin related polypeptide alpha)
- CBLL2 (Cbl proto-oncogene like 2)
- CCND1 (cyclin D1)
- CHGA (chromogranin A)
- CISH (cytokine inducible SH2 containing protein)
- CLU (clusterin)
- CUL2 (cullin 2)
- CXCL12 (C-X-C motif chemokine ligand 12)
- CXCR4 (C-X-C motif chemokine receptor 4)
- DERL3 (derlin 3)
- EGFR (epidermal growth factor receptor)
- EGLN1 (egl-9 family hypoxia inducible factor 1)
- EGLN3 (egl-9 family hypoxia inducible factor 3)
- ELL (elongation factor for RNA polymerase II)
- ELOA (elongin A)
- ELOB (elongin B)
- ELOC (elongin C)
- EPAS1 (endothelial PAS domain protein 1)
- EPO (erythropoietin)
- EPOR (erythropoietin receptor)
- FECH (ferrochelatase)
- FHIT (fragile histidine triad diadenosine triphosphatase)
- FLCN (folliculin)
- FLT1 (fms related receptor tyrosine kinase 1)
- FLVCR2 (FLVCR choline and putative heme transporter 2)
- FN1 (fibronectin 1)
- GCG (glucagon)
- GNA12 (G protein subunit alpha 12)
- GRN (granulin precursor)
- HIF1A (hypoxia inducible factor 1 subunit alpha)
- HNF1B (HNF1 homeobox B)
- HYLS1 (HYLS1 centriolar and ciliogenesis associated)
- IDH2 (isocitrate dehydrogenase (NADP(+)) 2)
- IGF1 (insulin like growth factor 1)
- IGF1R (insulin like growth factor 1 receptor)
- JADE1 (jade family PHD finger 1)
- JMJD6 (jumonji domain containing 6, arginine demethylase and lysine hydroxylase)
- KLRD1 (killer cell lectin like receptor D1)
- KYAT3 (kynurenine aminotransferase 3)
- MAZ (MYC associated zinc finger protein)
- MEN1 (menin 1)
- MET (MET proto-oncogene, receptor tyrosine kinase)
- MIR155 (microRNA 155)
- MMP1 (matrix metallopeptidase 1)
- MMP14 (matrix metallopeptidase 14)
- MMP3 (matrix metallopeptidase 3)
- MT-CO2 (mitochondrially encoded cytochrome c oxidase II)
- MUL1 (mitochondrial E3 ubiquitin protein ligase 1)
- MYC (MYC proto-oncogene, bHLH transcription factor)
- NF1 (neurofibromin 1)
- NME1 (NME/NM23 nucleoside diphosphate kinase 1)
- NPY (neuropeptide Y)
- NR3C1 (nuclear receptor subfamily 3 group C member 1)
- NTRK1 (neurotrophic receptor tyrosine kinase 1)
- PAX2 (paired box 2)
- PBRM1 (polybromo 1)
- PIAS4 (protein inhibitor of activated STAT 4)
- PIK3CA (phosphatidylinositol-4,5-bisphosphate 3-kinase catalytic subunit alpha)
- PIK3CB (phosphatidylinositol-4,5-bisphosphate 3-kinase catalytic subunit beta)
- PIK3CD (phosphatidylinositol-4,5-bisphosphate 3-kinase catalytic subunit delta)
- PIK3CG (phosphatidylinositol-4,5-bisphosphate 3-kinase catalytic subunit gamma)
- PLAU (plasminogen activator, urokinase)
- PNMT (phenylethanolamine N-methyltransferase)
- PRKN (parkin RBR E3 ubiquitin protein ligase)
- PROM1 (prominin 1)
- PTEN (phosphatase and tensin homolog)
- PTGS2 (prostaglandin-endoperoxide synthase 2)
- PTHLH (parathyroid hormone like hormone)
- RAF1 (Raf-1 proto-oncogene, serine/threonine kinase)
- RARB (retinoic acid receptor beta)
- RASSF1 (Ras association domain family member 1)
- RBMXL1 (RBMX like 1)
- RBMY1A1 (RNA binding motif protein Y-linked family 1 member A1)
- RBMY1D (RNA binding motif protein Y-linked family 1 member D)
- RBX1 (ring-box 1)
- RET (ret proto-oncogene)
- RIMS2 (regulating synaptic membrane exocytosis 2)
- RWDD3 (RWD domain containing 3)
- SARDH (sarcosine dehydrogenase)
- SDHA (succinate dehydrogenase complex flavoprotein subunit A)
- SDHAF2 (succinate dehydrogenase complex assembly factor 2)
- SDHB (succinate dehydrogenase complex iron sulfur subunit B)
- SDHC (succinate dehydrogenase complex subunit C)
- SDHD (succinate dehydrogenase complex subunit D)
- SDS (serine dehydratase)
- SEC13 (SEC13 homolog, nuclear pore and COPII component)
- SERPINE1 (serpin family E member 1)
- SESN2 (sestrin 2)
- SETD2 (SET domain containing 2, histone lysine methyltransferase)
- SIX2 (SIX homeobox 2)
- SLC18A1 (solute carrier family 18 member A1)
- SLC18A2 (solute carrier family 18 member A2)
- SLC49A4 (solute carrier family 49 member 4)
- SLC6A2 (solute carrier family 6 member 2)
- SMUG1 (single-strand-selective monofunctional uracil-DNA glycosylase 1)
- SPP1 (secreted phosphoprotein 1)
- SST (somatostatin)
- SYVN1 (synoviolin 1)
- TCHP (trichoplein keratin filament binding)
- TCP1 (t-complex 1)
- TGFA (transforming growth factor alpha)
- TGM2 (transglutaminase 2)
- TH (tyrosine hydroxylase)
- THRB (thyroid hormone receptor beta)
- TP53 (tumor protein p53)
- TRBV20OR9-2 (T cell receptor beta variable 20/OR9-2 (non-functional))
- TSC1 (TSC complex subunit 1)
- VBP1 (VHL binding protein 1)
- VEGFA (vascular endothelial growth factor A)
- VHL (von Hippel-Lindau tumor suppressor)
- XRCC1 (X-ray repair cross complementing 1)

Set: Von Hippel-Lindau Syndrome
